regulation of keratinocyte proliferation
Homo sapiens, Gene Ontology annotations

Any process that modulates the rate, frequency or extent of keratinocyte proliferation. Keratinocyte proliferation is the multiplication or reproduction of keratinocytes, resulting in the expansion of a cell population.

Identifier: GO:0010837
Parent terms: is a regulation of epithelial cell proliferation
Regulates: regulates keratinocyte proliferation
Child terms with annotated genes: positive regulation of keratinocyte proliferation (16); negative regulation of keratinocyte proliferation (9)
Aspect: biological process
Evidence codes: IEA electronic annotation; IMP mutant phenotype; ISS sequence or structural similarity; NAS non-traceable author statement

Genes annotated directly (11):
- GPR15LG (G protein-coupled receptor 15 ligand): involved in, IMP PMID:29872130
- IL17RA (interleukin 17 receptor A): involved in, NAS PMID:30738055
- IL17RB (interleukin 17 receptor B): involved in, NAS PMID:30738055
- IL25 (interleukin 25): involved in, NAS PMID:30738055
- OVOL2 (ovo like zinc finger 2): involved in, IMP PMID:19700410; IEA
- OVOL3 (ovo like zinc finger 3): involved in, IEA
- PRKD1 (protein kinase D1): involved in, ISS; IEA
- SRSF6 (serine and arginine rich splicing factor 6): involved in, IMP PMID:24440982
- TRAF3IP2 (TRAF3 interacting protein 2): involved in, NAS PMID:30738055
- ZFP36 (ZFP36 zinc finger CCCH-type): involved in, IMP PMID:27182009
- ZFP36L1 (ZFP36 like 1 zinc finger CCCH-type): involved in, IMP PMID:27182009

Shown not to apply (1):
- EPB41L4B (erythrocyte membrane protein band 4.1 like 4B): involved in, IMP PMID:23664528

Complexes and other annotated entities (1):
- Interleukin-25 receptor-ligand complex: involved in, NAS PMID:30738055

Further genes annotated to more specific terms (25):
AREG, CASK, CDH3, EPPK1, EXTL3, FGF10, FGF7, FGFR2, HAS2, KLF9, LRG1, MDK, MED1, MIR125B1, MIR21, NOTCH2, PTPRK, REG3A, REG3G, SNAI2, STXBP4, TGM1, TINCR, VDR, YAP1
